GO term: lipid metabolic process
Species: Saccharomyces cerevisiae S288C
Database: Gene Ontology annotations
Description: The chemical reactions and pathways involving lipids, compounds soluble in an organic solvent but not, or sparingly, in an aqueous solvent. Includes fatty acids; neutral fats, other fatty-acid esters, and soaps; long-chain (fatty) alcohols and waxes; sphingoids and other long-chain bases; glycolipids, phospholipids and sphingolipids; and carotenes, polyprenols, sterols, terpenes and other isoprenoids.
Identifier: GO:0006629
Synonyms: lipid metabolism
Parent terms: is a primary metabolic process
Child terms with annotated genes: fatty acid metabolic process (61); neutral lipid metabolic process (23); phospholipid metabolic process (162); sphingolipid metabolic process (47); isoprenoid metabolic process (21); steroid metabolic process (47); lipid biosynthetic process (202); lipid catabolic process (54); lipid modification (37); glycerolipid metabolic process (140); fatty acid derivative metabolic process (5); liposaccharide metabolic process (40)
Aspect: biological process
Evidence codes: IBA biological aspect of ancestor; IDA direct assay; IEA electronic annotation; IMP mutant phenotype; IPI physical interaction; NAS non-traceable author statement

Genes annotated directly (14):
- TGL3 (bifunctional triglyceride lipase/lysophosphatidylethanolamine acyltransferase): involved in, IMP PMID:10515935; IEA
- APP1 (phosphatidate phosphatase APP1): involved in, IMP PMID:23071111; IBA
- NVJ3 (Nvj3p): acts upstream of or within, IMP PMID:29146766
- ROG1 (putative lipase ROG1): involved in, IMP PMID:25433290; IBA
- IMO32 (Imo32p): involved in, IDA PMID:28465236; IBA
- YPR147C (bifunctional triacylglycerol lipase/ester hydrolase): involved in, IMP PMID:29491250
- ALD4 (aldehyde dehydrogenase (NADP(+)) ALD4): acts upstream of or within, IMP PMID:39462103
- NMA111 (Nma111p): involved in, IMP PMID:16470384; IPI with FAA1 PMID:16470384
- NVJ1 (Nvj1p): involved in, NAS PMID:15958487
- LAP2 (bifunctional aminopeptidase/epoxide hydrolase): involved in, IDA PMID:10574934
- YJR098C (uncharacterized protein): involved in, IEA; IBA
- VAC8 (protein anchor VAC8): involved in, NAS PMID:15958487
- TGL1 (sterol esterase): involved in, IMP PMID:10515935
- EHT1 (medium-chain fatty acid ethyl ester synthase/esterase): involved in, IMP PMID:10515935

Genes annotated directly: involved in, IEA (22):
AIM6, ATG15, AUR1, CAX4, DFG10, DPP1, GDE1, LIH1, LPP1, LRO1, NTE1, OLE1, PGC1, PHO81, PLC1, SCS7, SPO14, TGL4, TGL5, TSC13, YEH1, YEH2

Genes annotated directly: involved in, IBA (5):
- EAT1 (putative hydrolase)
- LPL1 (putative hydrolase)
- TGL2 (triglyceride lipase)
- YDL109C (putative lipase)
- YDR444W (putative hydrolase)

Complexes and other annotated entities (1):
- NVJ1-VAC8 nucleus-vacuole junction complex: involved in, NAS PMID:15958487

Further genes annotated to more specific terms (281):
ACB1, ACC1, ACP1, AFT1, AFT2, AIM33, AIM45, ALE1, ALE2, ANT1, ARE1, ARE2, ARG82, ARV1, ATF2, ATG14, ATG18, ATG26, ATG38, AYR1, BIO1, BST1, BTS1, CAB1, CDC1,
CDS1, CEM1, CHO1, CHO2, CIR1, CIT3, CKI1, CLD1, CMD1, CMR2, COQ1, COQ2, CPT1, CRC1, CRD1, CSF1, CSG2, CSH1, CSR1, CST26, CVM1, CWH43, CYB5, DCI1, DDL1,
DGA1, DGK1, DPL1, DPM1, DPM2, ECI1, ECM18, ECT1, EEB1, EGH1, EKI1, ELO1, ELO2, ELO3, EMC1, EMC2, EMC3, EMC4, EMC5, EMC6, EPT1, ERG1, ERG10, ERG11, ERG12,
ERG13, ERG2, ERG20, ERG24, ERG25, ERG26, ERG27, ERG28, ERG29, ERG3, ERG4, ERG5, ERG6, ERG7, ERG8, ERG9, ERI1, ETR1, FAA1, FAA2, FAA3, FAA4, FAB1, FAS1, FAS2,
FAT1, FIG4, FLC1, FLC2, FLC3, FMP30, FOX2, GAA1, GAB1, GEP4, GPC1, GPD1, GPD2, GPI1, GPI10, GPI11, GPI12, GPI13, GPI14, GPI15, GPI16, GPI17, GPI18, GPI19, GPI2,
GPI8, GPT2, GRE2, GUP1, GUP2, GUT1, GWT1, HFA1, HFD1, HMG1, HMG2, HST3, HST4, HTD2, ICE2, ICL2, ICT1, IDI1, IDP3, IFA38, INM1, INM2, INO1, INO2, INO4,
INP51, INP52, INP53, INP54, IPT1, ISC1, KAP95, KCS1, KEI1, KES1, LAC1, LAG1, LAS21, LCB1, LCB2, LCB3, LCB4, LCB5, LDH1, LIP1, LIP5, LPX1, LSB6, MCD4, MCR1,
MCT1, MDH3, MDM1, MET22, MGL2, MLG1, MPO1, MSS4, MUM3, MVD1, NCP1, NCR1, NSG1, NSG2, NUS1, OAF1, OAR1, OPI1, OPI3, ORM1, ORM2, OSH6, OSH7, PAH1, PBN1,
PCL1, PCL2, PCS60, PCT1, PDH1, PDR16, PDR17, PER1, PEX30, PGA1, PGA3, PGS1, PHO85, PHS1, PIK1, PIP2, PIS1, PLB1, PLB2, PLB3, POT1, POX1, PSD1, PSD2, PXA1,
PXA2, PXP1, RER2, SAC1, SAH1, SAY1, SCS2, SCS22, SCS3, SCT1, SEC14, SEC53, SEC59, SFH5, SKN1, SLC1, SMP3, SPO1, SPS19, SPT14, SRT1, STT4, SUR1, SUR2, SVF1,
TAM41, TAZ1, TED1, TES1, TLD1, TLG2, TMA17, TSC10, TSC11, UPS1, UPS2, URA7, VAC14, VAC7, VPS15, VPS30, VPS34, VPS38, VPS4, YDC1, YFT2, YHR140W, YJR154W, YJU3, YKR070W,
YMR1, YOR365C, YPC1, YPK1, YPL062W, YSR3
